# CDC42BPA (CDC42 binding protein kinase alpha)

Organism: Homo sapiens
Source: KEA3, mentha library
Content: binding partners from mentha

Interacting proteins (24):
- CDC42 (cell division cycle 42)
- SNAPIN (SNAP associated protein)
- MYO18A (myosin XVIIIA)
- LURAP1L (leucine rich adaptor protein 1 like)
- INKA2 (inka box actin regulator 2)
- MYL12A (myosin light chain 12A)
- RPL28 (ribosomal protein L28)
- SKA3 (spindle and kinetochore associated complex subunit 3)
- LGR4 (leucine rich repeat containing G protein-coupled receptor 4)
- KIF20B (kinesin family member 20B)
- FAM167A (family with sequence similarity 167 member A)
- FCGR1A (Fc gamma receptor Ia)
- CTDSPL2 (CTD small phosphatase like 2)
- RBM8A (RNA binding motif protein 8A)
- CDC42BPB (CDC42 binding protein kinase beta)
- TAF1 (TATA-box binding protein associated factor 1)
- KCTD17 (potassium channel tetramerization domain containing 17)
- CDC42BPA (CDC42 binding protein kinase alpha)
- CENPQ (centromere protein Q)
- NTRK1 (neurotrophic receptor tyrosine kinase 1)
- TGM2 (transglutaminase 2)
- PPM1A (protein phosphatase, Mg2+/Mn2+ dependent 1A)
- HDAC1 (histone deacetylase 1)
- RHOQ (ras homolog family member Q)
